microRNA set: principal sensory nucleus of trigeminal nerve development (GO:0021740)
Species: Mus musculus
Database: miEAA, GO Annotations indirect mature

microRNAs (13):
mmu-miR-344d-3p mmu-miR-590-3p mmu-miR-136-5p mmu-miR-452-3p mmu-miR-5101 mmu-miR-1948-3p mmu-miR-205-5p mmu-miR-344e-3p mmu-miR-223-3p mmu-miR-324-3p mmu-miR-30e-5p mmu-miR-712-5p mmu-miR-410-3p
